# atrial myocardium

Organism: Danio rerio
Source: Alliance of Genome Resources curated wild-type expression
Aspect: zebrafish anatomy

Myocardium of the heart atrium.

Genes expressed here (12):
- myh6 (myosin, heavy chain 6, cardiac muscle, alpha): (Pharyngula:Prim-5, RNA in situ) PMID:30801852; (Pharyngula:Prim-5, RNA in situ) PMID:24026123; 12 more
- add3a (adducin 3 (gamma) a): (Hatching:Long-pec, RNA in situ) PMID:20460367
- hspb7 (heat shock protein family B (small) member 7): (Hatching:Long-pec, RNA in situ) PMID:23850773
- bmp4 (bone morphogenetic protein 4): (Hatching:Long-pec, RNA in situ) PMID:18347092
- plcg1 (phospholipase C, gamma 1): (Larval:Protruding-mouth, immunohistochemistry) PMID:15998812
- meis2b (Meis homeobox 2b): (Adult, RNA in situ) PMID:29762122
- hspb12 (heat shock protein, alpha-crystallin-related, b12): (Hatching:Long-pec, RNA in situ) PMID:23850773
- cemip2 (cell migration inducing hyaluronidase 2): (Hatching:Long-pec, RNA in situ) PMID:21896629
- nppa (natriuretic peptide A): (Hatching:Long-pec, RNA in situ) PMID:17311471; (Hatching:Long-pec, RNA in situ) PMID:30801852; 5 more
- cdh2 (cadherin 2, type 1, N-cadherin (neuronal)): (Larval:Protruding-mouth, RNA in situ) PMID:16719917
- myl7 (myosin, light chain 7, regulatory): (Larval:Protruding-mouth, RNA in situ) PMID:32251670; (Larval:Protruding-mouth, RNA in situ) PMID:30337622; 11 more
- gars1 (glycyl-tRNA synthetase 1): (Hatching:Long-pec, RNA in situ) PMID:27008886

Identifier: ZFA:0001374
Parent terms: is a anatomical entity; is a portion of tissue; part of atrium; part of myocardium
Child terms with annotated genes: trabecular layer of the atrium (1)
